Set: Mesaxon
Species: Homo sapiens
Database: Enrichr library Jensen COMPARTMENTS
Set type: proteins located in a subcellular compartment
Resource: http://compartments.jensenlab.org/

Genes (40):
CLDN19, FKBP5, KCNA1, CNTNAP2, KCNAB2, CLDN2, SPTBN4, CBS, POLI, MPZ, CDH4, GJB1, CDH17, PMP22, CNTN2, EGR2, WASL, CLDN5, CLDN3, CNTN6, MBP, CDH1, CD40LG, A4GALT, PATJ,
MAGI2, MAG, CDH2, TJP1, CHL1, KCNA2, TJP2, GJC3, MYOC, CNP, CNTNAP1, MPDZ, JAM3, GALC, EPB41L2
